GO term: endoplasmic reticulum to chloroplast transport
Species: Arabidopsis thaliana
Database: Gene Ontology annotations
Description: The directed movement of substances from endoplasmic reticulum to chloroplast.
Identifier: GO:1901965
Synonyms: ER to chloroplast transport
Parent terms: is a intracellular transport
Child terms with annotated genes: ER to chloroplast lipid transport (3)
Aspect: biological process
Evidence codes: IGI genetic interaction

Genes annotated directly (1):
- AT1G27695 (glycine-rich protein): acts upstream of or within, IGI with PDE320 PMID:26410300

Further genes annotated to more specific terms (2):
AT2G44640 PDE320
